Organism: Arabidopsis thaliana
Source: Gene Ontology annotations
Aspect: biological process
Evidence codes: IBA biological aspect of ancestor; IDA direct assay; IEA electronic annotation

Genes annotated directly (4):
- AT1G10310 (NAD(P)-binding Rossmann-fold superfamily protein): acts upstream of or within, IDA PMID:17550420 | involved in, IBA
- FOLB1 (Dihydroneopterin aldolase): involved in, IEA
- FOLB2 (Dihydroneopterin aldolase): involved in, IEA
- FOLB3 (Dihydroneopterin aldolase): involved in, IEA

Further genes annotated to more specific terms (33):
GGH1, MTHFR1, MTHFR2, EMB3127, SHM2, THFS, DFC, THY-2, SHM6, 5-FCL, AT4G30000, AT2G38660, SHM4, GGH2, AT2G20830, emb1997, GGH3, AT3G12290, EDA36, SHM3, AT5G47435, DFB, AT4G00600, AT2G21550, AT1G69190,
DFD, ADCL, GLA1, AT3G07270, THY-1, SHM7, SHM1, AT4G17360

GO term: folic acid-containing compound metabolic process
The chemical reactions and pathways involving a folic acid-containing compound, i.e. any of a group of heterocyclic compounds based on the pteroic acid skeleton conjugated with one or more L-glutamic acid or L-glutamate units.
Identifier: GO:0006760
Synonyms: folate and derivative metabolic process; folate and derivative metabolism; folate-containing compound metabolic process; folate-containing compound metabolism; folic acid and derivative metabolic process; folic acid and derivative metabolism
Parent terms: is a modified amino acid metabolic process; is a pteridine-containing compound metabolic process
Child terms with annotated genes: folic acid-containing compound biosynthetic process (31); dihydrofolate metabolic process (1); tetrahydrofolate metabolic process (30); folic acid metabolic process (4); tetrahydrofolylpolyglutamate metabolic process (7)
